# negative regulation of striated muscle tissue development

Organism: Mus musculus
Source: Gene Ontology annotations
Aspect: biological process
Evidence codes: IDA direct assay; IEA electronic annotation; ISO sequence orthology; ISS sequence or structural similarity; TAS traceable author statement

Any process that stops, prevents, or reduces the frequency, rate or extent of striated muscle development.

Genes annotated directly (10):
- Sox15 (SRY (sex determining region Y)-box 15): acts upstream of or within, IDA PMID:10821863
- Lef1 (lymphoid enhancer binding factor 1): acts upstream of or within, IDA PMID:16936075
- Bdnf (brain derived neurotrophic factor): involved in, ISO
- Hdac9 (histone deacetylase 9): involved in, TAS PMID:12711221
- Bmp4 (bone morphogenetic protein 4): acts upstream of or within, ISO
- Twist1 (twist basic helix-loop-helix transcription factor 1): involved in, IDA PMID:9520323
- Sirt2 (sirtuin 2): involved in, ISS; IEA; ISO
- Hdac5 (histone deacetylase 5): involved in, TAS PMID:12711221
- Luc7l (Luc7-like): acts upstream of or within, IDA PMID:15474286
- Hdac7 (histone deacetylase 7): involved in, TAS PMID:12711221

Further genes annotated to more specific terms (8):
Fgf3, Fgf8, Nras, Tgfb1, Tsc22d3, Usp19, Usp2, Ybx3

Identifier: GO:0045843
Synonyms: down regulation of striated muscle development; down-regulation of striated muscle development; downregulation of striated muscle development
Parent terms: is a regulation of striated muscle tissue development; is a negative regulation of muscle organ development; is a negative regulation of muscle tissue development
Regulates: negatively regulates striated muscle tissue development
Child terms with annotated genes: negative regulation of skeletal muscle tissue development (7); negative regulation of cardiac muscle tissue development (2)
